Organism: Macaca mulatta
Source: Gene Ontology annotations
Aspect: molecular function
Evidence codes: IEA electronic annotation; ISS sequence or structural similarity

Genes annotated directly (1):
- CXCR4: enables, IEA; ISS

GO term: C-X-C motif chemokine 12 receptor activity
Combining with the C-X-C motif chemokine 12 (CXCL12) and transmitting the signal from one side of the membrane to the other to initiate a change in cell activity.
Identifier: GO:0038147
Synonyms: CXCL12 receptor activity; stromal cell-derived factor-1 receptor activity
Parent terms: is a C-X-C chemokine receptor activity
